Organism: Schizosaccharomyces pombe
Source: Gene Ontology annotations
Aspect: biological process
Evidence codes: IEA electronic annotation

Genes annotated directly (1):
- cnd1 (condensin complex non-SMC subunit Cnd1): involved in, IEA

Further genes annotated to more specific terms (11):
cnd2, cnd3, csm1, cut14, cut3, hta1, hta2, mde4, rad31, top1, top2

GO term: chromosome condensation
The progressive compaction of dispersed interphase chromatin into threadlike chromosomes prior to mitotic or meiotic nuclear division, or during apoptosis, in eukaryotic cells.
Identifier: GO:0030261
Synonyms: eukaryotic chromosome condensation; nuclear chromosome condensation
Parent terms: is a chromosome organization
Child terms with annotated genes: mitotic chromosome condensation (12); meiotic chromosome condensation (1)
